Gene set: E-box binding
Organism: Homo sapiens
Source: Harmonizome dataset GO Molecular Function Annotations 2023
Set type: molecular function
Association: gene-molecular function associations from curated gene annotations
Measurement: association by literature curation
Interacting selectively and non-covalently with an E-box, a DNA motif with the consensus sequence CANNTG that is found in the promoters of a wide array of genes expressed in neurons, muscle and other tissues. (Gene Ontology, GO_0070888)
Link: http://amigo.geneontology.org/amigo/term/GO:0070888

Genes (52):
- ATOH7 (atonal bHLH transcription factor 7)
- NEUROD6 (neuronal differentiation 6)
- MYOG (myogenin)
- PER1 (period circadian regulator 1)
- ASCL1 (achaete-scute family bHLH transcription factor 1)
- NEUROD2 (neuronal differentiation 2)
- ASCL2 (achaete-scute family bHLH transcription factor 2)
- SCX (scleraxis bHLH transcription factor)
- FIGLA (folliculogenesis specific bHLH transcription factor)
- ATOH1 (atonal bHLH transcription factor 1)
- ATOH8 (atonal bHLH transcription factor 8)
- MAX (MYC associated transcriptional regulator X)
- MYF6 (myogenic factor 6)
- PRMT5 (protein arginine methyltransferase 5)
- CLOCK (clock circadian regulator)
- MYF5 (myogenic factor 5)
- AHR (aryl hydrocarbon receptor)
- SCRT2 (scratch family transcriptional repressor 2)
- SNAI2 (snail family transcriptional repressor 2)
- BHLHE22 (basic helix-loop-helix family member e22)
- SREBF2 (sterol regulatory element binding transcription factor 2)
- ZEB1 (zinc finger E-box binding homeobox 1)
- TAL1 (TAL bHLH transcription factor 1, erythroid differentiation factor)
- OLIG2 (oligodendrocyte transcription factor 2)
- NEUROG3 (neurogenin 3)
- OLIG3 (oligodendrocyte transcription factor 3)
- MITF (melanocyte inducing transcription factor)
- MYOD1 (myogenic differentiation 1)
- OLIG1 (oligodendrocyte transcription factor 1)
- NEUROG2 (neurogenin 2)
- NEUROD1 (neuronal differentiation 1)
- BHLHE40 (basic helix-loop-helix family member e40)
- TCF21 (transcription factor 21)
- NEUROG1 (neurogenin 1)
- BHLHA15 (basic helix-loop-helix family member a15)
- TWIST1 (twist family bHLH transcription factor 1)
- TCF15 (transcription factor 15)
- CIART (circadian associated repressor of transcription)
- BHLHE41 (basic helix-loop-helix family member e41)
- BHLHE23 (basic helix-loop-helix family member e23)
- NEUROD4 (neuronal differentiation 4)
- TCF3 (transcription factor 3)
- BMAL2 (basic helix-loop-helix ARNT like 2)
- HAND2 (heart and neural crest derivatives expressed 2)
- HES1 (hes family bHLH transcription factor 1)
- TCF4 (transcription factor 4)
- GATA3 (GATA binding protein 3)
- SNAI1 (snail family transcriptional repressor 1)
- PPARG (peroxisome proliferator activated receptor gamma)
- MYC (MYC proto-oncogene, bHLH transcription factor)
- BMAL1 (basic helix-loop-helix ARNT like 1)
- TFAP4 (transcription factor AP-4)
